ZC2HC1A (Homo sapiens): relations recorded in MSigDB transcription factor motif sets

ZC2HC1A has its expression controlled by LEF1; SP1.